Gene list: Dracunculiasis
Species: Homo sapiens
Database: Enrichr library Rare Diseases AutoRIF ARCHS4 Predictions
Set type: genes associated with a disease
Resource: https://amp.pharm.mssm.edu/geneshot/

Genes (200):
LY6E, SOST, SLC22A7, ZER1, ATP6V0C, NDUFS8, VPS51, SELPLG, TRABD, GRK2, RAB11B, PACSIN3, ARRDC1, RP4-608O15.3, FLOT1, EEF1D, SUN2, RNF167, MRPL38, SLC10A1, POLD4, ECH1, YIF1A, AIFM3, RAB1B,
RPL28, MLF2, SCYL1, ABCA2, AUP1, ISOC2, DGKZ, ECHS1, CORO1B, DNAJB2, FBXW5, POLR2E, NR1H2, GSTK1, CTSF, RPL18, FASTK, ASL, STUB1, F12, SLC25A18, SHISA5, GPX4, CYBA, VSIR,
NUCB1, PLEKHM2, AURKAIP1, CHCHD2, IBSP, COX4I1, BIN1, SIRPA, AC012314.2, DPYS, AC012314.5, ARL6IP4, GPX1, GJB1, ALDH4A1, GPAA1, MRPL54, SNPH, ABTB1, AC012314.6, ESRRA, AC012314.4, TOLLIP, FKBP8, SSNA1,
BTBD2, PNKD, AGXT, AIP, APOC2, CTDSP1, CPTP, APOC4-APOC2, AP2S1, COPE, PON1, CRAT, ARSA, APH1A, FXYD1, RNF187, LRP3, CST3, TST, BBLN, PC, RER1, RABAC1, DCXR, LHPP,
COX8A, MZT2B, GPR108, PAQR6, CFL1, APOC4, TEF, TWF2, ADRM1, SHISA4, NME3, TSC22D4, EDF1, IGSF8, PTPA, FAM174C, COMTD1, SERPINC1, GPS1, CCM2, MEPE, RAB5C, CHMP2A, NDUFB11, NAPA,
LMAN2, JOSD2, LDHD, CYP2D6, CNPY3, ARF5, OAZ1, SERPINA4, WBP2, GRN, SLC38A3, KLHDC3, OGFR, CDIPT, BCAP31, GAMT, YPEL3, GUK1, CLPTM1, TMEM205, CBR1, ATP6AP1, GRINA, ABHD8, SLC25A11,
HSD17B6, RNH1, DGCR2, TMEM259, JTB, PLEKHB1, ANAPC2, USF2, SNCG, RXRA, PADI2, METTL26, DPP7, ITPK1, HJV, PPP1CA, SCAND1, IQSEC1, AC012314.1, NDRG2, GNB2, CYC1, LMF2, UQCR11, TECR,
PRELID1, HLA-A, AGXT2, MRPL41, IMPDH1, ZNF358, ACAA1, PNPLA6, SLC66A2, MRPL12, PAXX, TSPO, ABHD17A, DMP1, BSG, TLE5, AC012314.3, MAF1, NDUFV1, RPS15, KNG1, MSRB1, SHKBP1, CHMP1A, MIF
